contact inhibition (GO:0060242)
Homo sapiens, miEAA, GO Annotations indirect mature

microRNAs (122):
hsa-let-7b-5p, hsa-miR-10a-3p, hsa-miR-122b-5p, hsa-miR-124-3p, hsa-miR-125b-5p, hsa-miR-1277-5p, hsa-miR-1303, hsa-miR-138-2-3p, hsa-miR-138-5p, hsa-miR-141-3p, hsa-miR-142-3p, hsa-miR-1468-3p, hsa-miR-155-5p, hsa-miR-15a-5p, hsa-miR-15b-5p, hsa-miR-16-5p, hsa-miR-190a-3p, hsa-miR-190a-5p, hsa-miR-190b-5p, hsa-miR-195-5p, hsa-miR-199a-3p, hsa-miR-200a-3p, hsa-miR-205-5p, hsa-miR-20a-3p, hsa-miR-218-5p,
hsa-miR-2278, hsa-miR-26b-5p, hsa-miR-27a-3p, hsa-miR-27a-5p, hsa-miR-27b-5p, hsa-miR-28-5p, hsa-miR-299-3p, hsa-miR-31-5p, hsa-miR-3121-3p, hsa-miR-3125, hsa-miR-3139, hsa-miR-3149, hsa-miR-3158-3p, hsa-miR-3159, hsa-miR-32-5p, hsa-miR-324-5p, hsa-miR-326, hsa-miR-328-3p, hsa-miR-331-3p, hsa-miR-335-5p, hsa-miR-338-3p, hsa-miR-34a-5p, hsa-miR-34c-5p, hsa-miR-3688-5p, hsa-miR-375-3p,
hsa-miR-376a-2-5p, hsa-miR-376a-5p, hsa-miR-3916, hsa-miR-424-3p, hsa-miR-4265, hsa-miR-4266, hsa-miR-4272, hsa-miR-4280, hsa-miR-4296, hsa-miR-4322, hsa-miR-449a, hsa-miR-449b-5p, hsa-miR-4639-5p, hsa-miR-4672, hsa-miR-4729, hsa-miR-4789-5p, hsa-miR-5007-5p, hsa-miR-5011-5p, hsa-miR-505-3p, hsa-miR-506-3p, hsa-miR-509-3p, hsa-miR-511-3p, hsa-miR-548a-5p, hsa-miR-548ab, hsa-miR-548ad-5p,
hsa-miR-548ae-5p, hsa-miR-548ak, hsa-miR-548am-5p, hsa-miR-548ap-5p, hsa-miR-548aq-5p, hsa-miR-548ar-5p, hsa-miR-548as-5p, hsa-miR-548au-3p, hsa-miR-548au-5p, hsa-miR-548av-5p, hsa-miR-548ay-5p, hsa-miR-548b-5p, hsa-miR-548bb-5p, hsa-miR-548c-3p, hsa-miR-548c-5p, hsa-miR-548d-5p, hsa-miR-548h-5p, hsa-miR-548i, hsa-miR-548j-5p, hsa-miR-548k, hsa-miR-548l, hsa-miR-548o-5p, hsa-miR-548p, hsa-miR-548w, hsa-miR-548y,
hsa-miR-559, hsa-miR-592, hsa-miR-597-5p, hsa-miR-6132, hsa-miR-627-3p, hsa-miR-630, hsa-miR-6501-3p, hsa-miR-6510-5p, hsa-miR-6516-3p, hsa-miR-6721-5p, hsa-miR-6768-5p, hsa-miR-6836-5p, hsa-miR-6844, hsa-miR-6859-5p, hsa-miR-708-5p, hsa-miR-7106-3p, hsa-miR-8054, hsa-miR-877-5p, hsa-miR-891a-3p, hsa-miR-92a-3p, hsa-miR-92b-3p, hsa-miR-936
